RUNDC1
Homo sapiens, miEAA, NPInter mature

microRNAs (37):
hsa-miR-105-3p, hsa-miR-106a-3p, hsa-miR-106b-3p, hsa-miR-1185-5p, hsa-miR-1294, hsa-miR-130a-3p, hsa-miR-130b-3p, hsa-miR-142-3p, hsa-miR-17-3p, hsa-miR-1915-3p, hsa-miR-199a-3p, hsa-miR-199b-3p, hsa-miR-20a-3p, hsa-miR-20b-3p, hsa-miR-222-3p, hsa-miR-301a-3p, hsa-miR-301b-3p, hsa-miR-3129-5p, hsa-miR-3148, hsa-miR-3666, hsa-miR-4282, hsa-miR-4295, hsa-miR-454-3p, hsa-miR-519a-3p, hsa-miR-519b-3p,
hsa-miR-519c-3p, hsa-miR-519d-3p, hsa-miR-520g-3p, hsa-miR-520h, hsa-miR-526b-3p, hsa-miR-570-3p, hsa-miR-589-3p, hsa-miR-590-3p, hsa-miR-633, hsa-miR-641, hsa-miR-921, hsa-miR-93-3p
